# XE991

Organism: Homo sapiens
Source: DGIdb

Targets (4):
- KCNQ4 (potassium voltage-gated channel subfamily Q member 4): inhibitor; GuideToPharmacology
- KCNQ2 (potassium voltage-gated channel subfamily Q member 2): inhibitor; GuideToPharmacology
- KCNQ1 (potassium voltage-gated channel subfamily Q member 1): inhibitor; GuideToPharmacology
- KCNQ5 (potassium voltage-gated channel subfamily Q member 5): inhibitor; GuideToPharmacology
